# [phosphorylase] phosphatase activity (GO:0050196)

Organism: Mus musculus
Source: miEAA, GO Annotations indirect mature

microRNAs (9):
- mmu-miR-20a-5p
- mmu-miR-20b-5p
- mmu-miR-669d-5p
- mmu-miR-93-5p
- mmu-miR-17-5p
- mmu-miR-106a-5p
- mmu-miR-362-5p
- mmu-miR-291b-3p
- mmu-miR-106b-5p
